Gene set: lipe
Organism: Homo sapiens
Source: Harmonizome dataset GeneRIF Biological Term Annotations
Set type: biological term
Association: gene-biological term associations from literature-supported statements describing functions of genes
Measurement: association by literature curation
lipase, hormone-sensitive. The protein encoded by this gene has a long and a short form, generated by use of alternative translational start codons. The long form is expressed in steroidogenic tissues such as testis, where it converts cholesteryl esters to free cholesterol for steroid hormone production. The short form is expressed in adipose tissue, among others, where it hydrolyzes stored triglycerides to free fatty acids. [provided by RefSeq, Jul 2008] (NCBI Entrez Gene Database, 3991)

Genes (6):
- ADIPOQ (adiponectin, C1Q and collagen domain containing)
- APOC3 (apolipoprotein C3)
- LIPC (lipase C, hepatic type)
- LIPE (lipase E, hormone sensitive type)
- NR5A1 (nuclear receptor subfamily 5 group A member 1)
- PLIN4 (perilipin 4)
